Organism: Xenopus tropicalis
Source: Alliance of Genome Resources disease annotations
Evidence codes: IEA electronic annotation

Associated genes (1):
- tg (thyroglobulin): implicated via orthology, IEA based on TG (Hsa)

Disease: thyroid dyshormonogenesis 3
A familial thyroid dyshormonogenesis that has material basis in homozygous or compound heterozygous mutation in TG on chromosome 8q24.22.
Identifier: DOID:0112187
Synonyms: congenital hypothyroidism due to dyshormonogenesis 3; genetic defect in thyroid hormonogenesis 3; IODOTYROSYL COUPLING DEFECT; TDH3
Parent terms: is a autosomal recessive disease; is a familial thyroid dyshormonogenesis
